# 3-dehydroquinate synthase activity

Organism: Pseudomonas aeruginosa PAO1
Source: Gene Ontology annotations
Aspect: molecular function
Evidence codes: IBA biological aspect of ancestor; IEA electronic annotation

Catalysis of the reaction: 7-phospho-2-dehydro-3-deoxy-D-arabino-heptonate = 3-dehydroquinate + phosphate.

Genes annotated directly (1):
- aroB (3-dehydroquinate synthase): enables, IEA; IBA

Identifier: GO:0003856
Parent terms: is a carbon-oxygen lyase activity, acting on phosphates
